# negative regulation of neuroblast proliferation

Organism: Bos taurus
Source: Gene Ontology annotations
Aspect: biological process
Evidence codes: ISS sequence or structural similarity

Any process that stops, prevents, or reduces the frequency, rate or extent of the proliferation of neuroblasts.

Genes annotated directly (1):
- PTN (pleiotrophin): involved in, ISS

Identifier: GO:0007406
Synonyms: down regulation of neuroblast proliferation; down-regulation of neuroblast proliferation; downregulation of neuroblast proliferation; suppression of neuroblast proliferation
Parent terms: is a negative regulation of neurogenesis; is a regulation of neuroblast proliferation; is a negative regulation of neural precursor cell proliferation
Regulates: negatively regulates neuroblast proliferation
